# ovarian dysgenesis 5

Organism: Homo sapiens
Source: Alliance of Genome Resources disease annotations
Evidence codes: IAGP association of genotype and phenotype

A 46 XX gonadal dysgenesis that has material basis in homozygous mutation in the SOHLH1 gene on chromosome 9q34.

Associated genes (1):
- SOHLH1 (spermatogenesis and oogenesis specific basic helix-loop-helix 1): implicated, IAGP

Identifier: DOID:0080497
Synonyms: ODG5
Parent terms: is a autosomal recessive disease; is a 46 XX gonadal dysgenesis
